Organism: Homo sapiens
Source: Harmonizome dataset GeneRIF Biological Term Annotations
Set type: biological term
Association: gene-biological term associations from literature-supported statements describing functions of genes
Measurement: association by literature curation

Genes (132):
- FABP3 (fatty acid binding protein 3)
- GP9 (glycoprotein IX platelet)
- HLA-B (major histocompatibility complex, class I, B)
- SLCO1B1 (solute carrier organic anion transporter family member 1B1)
- INHBA (inhibin subunit beta A)
- CCR1 (C-C motif chemokine receptor 1)
- MEN1 (menin 1)
- CCR3 (C-C motif chemokine receptor 3)
- MLH1 (mutL homolog 1)
- RTEL1 (regulator of telomere elongation helicase 1)
- IKBKE (inhibitor of nuclear factor kappa B kinase subunit epsilon)
- HBA1 (hemoglobin subunit alpha 1)
- PAH (phenylalanine hydroxylase)
- BDNF (brain derived neurotrophic factor)
- HMGA2 (high mobility group AT-hook 2)
- TNFRSF4 (TNF receptor superfamily member 4)
- MAPT (microtubule associated protein tau)
- MSH2 (mutS homolog 2)
- CD40LG (CD40 ligand)
- PTPN11 (protein tyrosine phosphatase non-receptor type 11)
- NRAS (NRAS proto-oncogene, GTPase)
- MTNR1B (melatonin receptor 1B)
- APP (amyloid beta precursor protein)
- CYP17A1 (cytochrome P450 family 17 subfamily A member 1)
- VEGFC (vascular endothelial growth factor C)
- HSD11B1 (hydroxysteroid 11-beta dehydrogenase 1)
- MPZ (myelin protein zero)
- FBN2 (fibrillin 2)
- GP1BA (glycoprotein Ib platelet subunit alpha)
- TLR3 (toll like receptor 3)
- SLCO1B3 (solute carrier organic anion transporter family member 1B3)
- PIK3CA (phosphatidylinositol-4,5-bisphosphate 3-kinase catalytic subunit alpha)
- EGFR (epidermal growth factor receptor)
- L2HGDH (L-2-hydroxyglutarate dehydrogenase)
- BRCA2 (BRCA2 DNA repair associated)
- PKP2 (plakophilin 2)
- SP4 (Sp4 transcription factor)
- RB1 (RB transcriptional corepressor 1)
- SAA1 (serum amyloid A1)
- DCAF6 (DDB1 and CUL4 associated factor 6)
- KRAS (KRas proto-oncogene, GTPase)
- PTEN (phosphatase and tensin homolog)
- PROKR2 (prokineticin receptor 2)
- SLC6A2 (solute carrier family 6 member 2)
- ACVRL1 (activin A receptor like type 1)
- EXT1 (exostosin glycosyltransferase 1)
- GYPA (glycophorin A (MNS blood group))
- SIRT1 (sirtuin 1)
- SFTPC (surfactant protein C)
- SLC6A4 (solute carrier family 6 member 4)
- GPD1 (glycerol-3-phosphate dehydrogenase 1)
- KCNH2 (potassium voltage-gated channel subfamily H member 2)
- SLC30A10 (solute carrier family 30 member 10)
- JTB (jumping translocation breakpoint)
- CCT3 (chaperonin containing TCP1 subunit 3)
- NSD1 (nuclear receptor binding SET domain protein 1)
- CYP21A2 (cytochrome P450 family 21 subfamily A member 2)
- RYR2 (ryanodine receptor 2)
- BCL2L1 (BCL2 like 1)
- TERT (telomerase reverse transcriptase)
- COPA (coat protein complex I subunit alpha)
- RS1 (retinoschisin 1)
- CREBBP (CREB binding lysine acetyltransferase)
- HPRT1 (hypoxanthine phosphoribosyltransferase 1)
- GHRL (ghrelin and obestatin prepropeptide)
- GP1BB (glycoprotein Ib platelet subunit beta)
- NF1 (neurofibromin 1)
- GCLM (glutamate-cysteine ligase modifier subunit)
- SRD5A1 (steroid 5 alpha-reductase 1)
- IL33R (interleukin 33 receptor)
- EZR (ezrin)
- TTR (transthyretin)
- BRAF (B-Raf proto-oncogene, serine/threonine kinase)
- ABCB1 (ATP binding cassette subfamily B member 1)
- GALNS (galactosamine (N-acetyl)-6-sulfatase)
- SETX (senataxin)
- PLAG1 (PLAG1 zinc finger)
- SHC1 (SHC adaptor protein 1)
- IL1RN (interleukin 1 receptor antagonist)
- LDLR (low density lipoprotein receptor)
- F3 (coagulation factor III, tissue factor)
- LRRK2 (leucine rich repeat kinase 2)
- VCAM1 (vascular cell adhesion molecule 1)
- SMARCA2 (SWI/SNF related BAF chromatin remodeling complex subunit ATPase 2)
- ART4 (ADP-ribosyltransferase 4 (inactive) (Dombrock blood group))
- MTNR1A (melatonin receptor 1A)
- PHYH (phytanoyl-CoA 2-hydroxylase)
- BTD (biotinidase)
- F8 (coagulation factor VIII)
- HIF1A (hypoxia inducible factor 1 subunit alpha)
- SLC4A11 (solute carrier family 4 member 11)
- RETN (resistin)
- ITCH (itchy E3 ubiquitin protein ligase)
- TGFB1 (transforming growth factor beta 1)
- GNE (glucosamine (UDP-N-acetyl)-2-epimerase/N-acetylmannosamine kinase)
- TNFRSF9 (TNF receptor superfamily member 9)
- EPAS1 (endothelial PAS domain protein 1)
- CHIA (chitinase acidic)
- ESR1 (estrogen receptor 1)
- GJB2 (gap junction protein beta 2)
- UBD (ubiquitin like modifier D)
- FABP7 (fatty acid binding protein 7)
- SKI (SKI proto-oncogene)
- HBA2 (hemoglobin subunit alpha 2)
- NLRP7 (NLR family pyrin domain containing 7)
- CFTR (CF transmembrane conductance regulator)
- F9 (coagulation factor IX)
- MMAA (metabolism of cobalamin associated A)
- HRAS (HRas proto-oncogene, GTPase)
- CAPN3 (calpain 3)
- IL4 (interleukin 4)
- EXT2 (exostosin glycosyltransferase 2)
- NPHS2 (NPHS2 stomatin family member, podocin)
- HLA-A (major histocompatibility complex, class I, A)
- FABP5 (fatty acid binding protein 5)
- FLT4 (fms related receptor tyrosine kinase 4)
- SLC45A2 (solute carrier family 45 member 2)
- BEST1 (bestrophin 1)
- APOE (apolipoprotein E)
- NANOG (Nanog homeobox)
- MECP2 (methyl-CpG binding protein 2)
- ELAVL4 (ELAV like RNA binding protein 4)
- NOTCH3 (notch receptor 3)
- ESR2 (estrogen receptor 2)
- WASHC4 (WASH complex subunit 4)
- SLC1A2 (solute carrier family 1 member 2)
- TARDBP (TAR DNA binding protein)
- PET100 (PET100 cytochrome c oxidase chaperone)
- TP53 (tumor protein p53)
- SLC30A8 (solute carrier family 30 member 8)
- ADNP (activity dependent neuroprotector homeobox)
- OTC (ornithine transcarbamylase)

Gene list: ten
